combined oxidative phosphorylation deficiency
Homo sapiens, Rat Genome Database disease ontology annotations

A mitochondrial metabolism disease that is characterized by growth retardation, microcephaly, hypertonia, encephalopathy, cardiomyopathy and liver dysfunction.

Identifier: DOID:0060286
Parent terms: is a mitochondrial metabolism disease
Child terms with annotated genes: combined oxidative phosphorylation deficiency 58 (1); combined oxidative phosphorylation deficiency 59 (1); combined oxidative phosphorylation deficiency 60 (1); combined oxidative phosphorylation deficiency 44 (1); combined oxidative phosphorylation deficiency 52 (1); combined oxidative phosphorylation deficiency 53 (1); combined oxidative phosphorylation deficiency 54 (1); combined oxidative phosphorylation deficiency 55 (1); combined oxidative phosphorylation deficiency 56 (1); combined oxidative phosphorylation deficiency 57 (1); combined oxidative phosphorylation deficiency 35 (1); combined oxidative phosphorylation deficiency 21 (1); combined oxidative phosphorylation deficiency 38 (1); combined oxidative phosphorylation deficiency 13 (1); combined oxidative phosphorylation deficiency 25 (1); combined oxidative phosphorylation deficiency 16 (1); combined oxidative phosphorylation deficiency 28 (1); combined oxidative phosphorylation deficiency 30 (1); combined oxidative phosphorylation deficiency 9 (1); combined oxidative phosphorylation deficiency 5 (1); combined oxidative phosphorylation deficiency 1 (6); combined oxidative phosphorylation deficiency 39 (1); combined oxidative phosphorylation deficiency 19 (1); combined oxidative phosphorylation deficiency 14 (1); combined oxidative phosphorylation deficiency 20 (1); combined oxidative phosphorylation deficiency 8 (1); combined oxidative phosphorylation deficiency 10 (1); combined oxidative phosphorylation deficiency 11 (1); combined oxidative phosphorylation deficiency 36 (1); combined oxidative phosphorylation deficiency 2 (1); combined oxidative phosphorylation deficiency 18 (1); combined oxidative phosphorylation deficiency 24 (1); combined oxidative phosphorylation deficiency 3 (1); combined oxidative phosphorylation deficiency 7 (1); combined oxidative phosphorylation deficiency 31 (1); combined oxidative phosphorylation deficiency 27 (1); combined oxidative phosphorylation deficiency 26 (1); combined oxidative phosphorylation deficiency 15 (1); combined oxidative phosphorylation deficiency 32 (1); combined oxidative phosphorylation deficiency 12 (1); combined oxidative phosphorylation deficiency 4 (1); combined oxidative phosphorylation deficiency 33 (1); combined oxidative phosphorylation deficiency 17 (1); combined oxidative phosphorylation deficiency 34 (1); combined oxidative phosphorylation deficiency 22 (1); combined oxidative phosphorylation deficiency 37 (1); combined oxidative phosphorylation deficiency 23 (1); combined oxidative phosphorylation deficiency 29 (1); combined oxidative phosphorylation deficiency 6 (1); combined oxidative phosphorylation deficiency 49 (1); combined oxidative phosphorylation deficiency 50 (1); combined oxidative phosphorylation deficiency 48 (1); combined oxidative phosphorylation deficiency 45 (1); combined oxidative phosphorylation deficiency 47 (1); combined oxidative phosphorylation deficiency 46 (1); combined oxidative phosphorylation deficiency 43 (1); combined oxidative phosphorylation deficiency 40 (2); combined oxidative phosphorylation deficiency 42 (1); combined oxidative phosphorylation deficiency 41 (1); combined oxidative phosphorylation deficiency 51 (1)
Evidence codes: ISS sequence or structural similarity

Genes annotated directly (1):
- MTO1 (mitochondrial tRNA translation optimization 1): ISS from MouseDO

Further genes annotated to more specific terms (60):
- PTCD3 (pentatricopeptide repeat domain 3)
- TIMM22 (translocase of inner mitochondrial membrane 22)
- TXN2 (thioredoxin 2)
- MTRFR (mitochondrial translation release factor in rescue)
- VARS2 (valyl-tRNA synthetase 2, mitochondrial)
- SLC25A26 (solute carrier family 25 member 26)
- MIEF2 (mitochondrial elongation factor 2)
- PRORP (protein only RNase P catalytic subunit)
- MRPS7 (mitochondrial ribosomal protein S7)
- CRLS1 (cardiolipin synthase 1)
- MRPS14 (mitochondrial ribosomal protein S14)
- NSUN3 (NOP2/Sun RNA methyltransferase 3)
- TEFM (transcription elongation factor, mitochondrial)
- GTPBP3 (GTP binding protein 3, mitochondrial)
- NARS2 (asparaginyl-tRNA synthetase 2, mitochondrial)
- ELAC2 (elaC ribonuclease Z 2)
- TUFM (Tu translation elongation factor, mitochondrial)
- PNPT1 (polyribonucleotide nucleotidyltransferase 1)
- NFS1 (NFS1 cysteine desulfurase)
- MRPS25 (mitochondrial ribosomal protein S25)
- MRPS23 (mitochondrial ribosomal protein S23)
- MRPS2 (mitochondrial ribosomal protein S2)
- MRPS22 (mitochondrial ribosomal protein S22)
- TAMM41 (TAM41 mitochondrial translocator assembly and maintenance homolog)
- MIPEP (mitochondrial intermediate peptidase)
- TSFM (Ts translation elongation factor, mitochondrial)
- TRMT10C (tRNA methyltransferase 10C, mitochondrial RNase P subunit)
- LYRM4 (LYR motif containing 4)
- MRPL39 (mitochondrial ribosomal protein L39)
- GATC (glutamyl-tRNA amidotransferase subunit C)
- AIFM1 (apoptosis inducing factor mitochondria associated 1)
- ATP5F1A (ATP synthase F1 subunit alpha)
- MRPL49 (mitochondrial ribosomal protein L49)
- GATB (glutamyl-tRNA amidotransferase subunit B)
- SFXN4 (sideroflexin 4)
- MRPL12 (mitochondrial ribosomal protein L12)
- TRMT5 (tRNA methyltransferase 5)
- GFM1 (G elongation factor mitochondrial 1)
- MRPS28 (mitochondrial ribosomal protein S28)
- MRPS34 (mitochondrial ribosomal protein S34)
- CARS2 (cysteinyl-tRNA synthetase 2, mitochondrial)
- MICOS13 (mitochondrial contact site and cristae organizing system subunit 13)
- FARS2 (phenylalanyl-tRNA synthetase 2, mitochondrial)
- MARS2 (methionyl-tRNA synthetase 2, mitochondrial)
- ZMYM2 (zinc finger MYM-type containing 2)
- RMND1 (required for meiotic nuclear division 1 homolog)
- FASTKD2 (FASTK mitochondrial RNA regulator 2)
- MRPL44 (mitochondrial ribosomal protein L44)
- AARS2 (alanyl-tRNA synthetase 2, mitochondrial)
- QRSL1 (glutaminyl-tRNA amidotransferase subunit QRSL1)
- MRPS16 (mitochondrial ribosomal protein S16)
- C2orf69 (chromosome 2 open reading frame 69)
- TRIT1 (tRNA isopentenyltransferase 1)
- POLRMT (RNA polymerase mitochondrial)
- C1QBP (complement C1q binding protein)
- GFM2 (GTP dependent ribosome recycling factor mitochondrial GFM2)
- TARS2 (threonyl-tRNA synthetase 2, mitochondrial)
- MRPL3 (mitochondrial ribosomal protein L3)
- EARS2 (glutamyl-tRNA synthetase 2, mitochondrial)
- MTFMT (mitochondrial methionyl-tRNA formyltransferase)
